microRNA set: GO0061371 determination of heart left right asymmetry
Species: Mus musculus
Database: miEAA, miRWalk GO mature

microRNAs (3):
- mmu-miR-340-5p
- mmu-miR-1a-3p
- mmu-miR-363-3p
